Relations of Homo sapiens NAT8L in curated interaction databases, through Pathway Commons

NAT8L interacts with C3orf52 (BioGRID) [PMID 33961781]; FAT3 (BioGRID) [PMID 26186194]; FLNC (BioGRID) [PMID 26186194]; HNRNPH1 (BioGRID) [PMID 26760575]; KIAA0232 (IntAct/BioGRID) [PMID 26186194, 28514442, 33961781]; PEX19 (IntAct/BioGRID) [PMID 32296183]; PRNP (BioGRID) [PMID 36543142]; TRPV3 (BioGRID) [PMID 33961781]; TSPAN5 (IntAct/BioGRID) [PMID 26186194, 28514442, 33961781]; ZDHHC12 (BioGRID) [PMID 33961781].